Organism: Homo sapiens
Source: DSigDB
Evidence: approved drug, ChEMBL activity

Targets (6):
- IDH1 (isocitrate dehydrogenase (NADP(+)) 1): Potency 2310.9 nM
- EHMT2 (euchromatic histone lysine methyltransferase 2): Potency 2238.7 nM
- HPGD (15-hydroxyprostaglandin dehydrogenase): Potency 35481.3 nM
- HBB (hemoglobin subunit beta): Potency 1122.02 nM; Potency 31622.8 nM; Potency 5011.9 nM
- KDM4A (lysine demethylase 4A): Potency 5623.4 nM
- PAX8 (paired box 8): AC50 260.0 nM; AC50 1180.0 nM

Compound: 6-Thioguanine
